r4 alar plate
Mus musculus, Enrichr library Allen Brain Atlas

Set type: genes expressed above or below the brain average in a brain structure
Resource: http://www.brain-map.org/

Up-regulated or higher (301):
Mgmt, Slc31a1, Ppip5k2, Ccdc63, Dqx1, Aqp1, Foxr1, Etfrf1, Stk31, TAS2R1, Gsdmd, Slc22a14, Cdca7, Gldn, Hmgxb4, Rpp14, Ube2t, Spr, Plcd4, Pglyrp2, Cdx4, Lif, Kank2, C10ORF76, Tmcc3,
Tent5d, Fkbp7, Fam161a, Ldaf1, Fbn1, Cyp27a1, Ppl, Dcaf10, Fbxo5, Atad2b, Slc12a7, Rassf4, Fancm, Ezr, Ndp, Ddx59, Taf5, Cimap1a, Renbp, Sla2, Unc13d, Esyt1, Mmp2, Wdsub1, Batf,
Dnai7, Ppig, Fchsd2, C8ORF82, LOC81691, Spdya, Kcnj14, Tfpi2, Pals1, Folr1, Pax8, Rnaseh2a, Kcnq4, Asah2, C5ar1, Slco1c1, Cops9, Ms4a5, Grin3b, Faf1, Il6, Scgb3a1, Il1a, C6ORF165, Rilp,
Ooep, Ccr3, Tdrd9, Cgrrf1, Fbxl21, Fhdc1, ZNF566, Peli3, Tmem232, Lrrc1, Unc5cl, Fermt3, Col14a1, Pcolce2, Crisp2, Abhd3, Foxd4, Pafah2, Slc24a5, Nup42, Gpr119, Tlx1, C2ORF82, Ankrd29, KIAA1614,
Nipbl, Kazald1, Slc27a2, Rbak, Mageb1, Scaper, Rbp1, Dnajc19, C8b, Gpr157, Slc44a3, ZNF267, Ccdc38, Gem, Pigo, Rtel1, Itgb4, Adgrf3, Ino80d, Cdh3, C9ORF173, C17ORF50, Kcnj13, Pgls, Naalad2,
Slc25a31, Zmat1, Serpinf1, Adgrg4, Adamts14, Cdk1, Itga9, Ccdc126, Sco1, Lmod2, Nek2, Tekt5, Gjb1, Wdr55, Dipk1c, Cldn2, TP53BP2, SLC22A24, Or13g1, Naf1, Cldn1, Ube2r2, C2ORF40, Bcas1, Dcun1d1,
Cyp7a1, Adamts3, Trpv4, Rasip1, Gsdme, Nat2, Saxo6, Ggh, Dmrt3, Or4c3, Clec4a2, Ace, Tsen15, Vipr2, Rhbdf2, Hbp1, Ddx52, Cdh17, Cass4, Rnaseh1, Stk32a, F10, Tsfm, Fnta, Emx2,
Eaf1, Sostdc1, Mep1b, Pkn3, Tsen54, Tspo, Senp1, Cep290, Dis3, Pigh, Mthfd1l, Slc4a5, Pou2f3, Hibch, Sspo, Adcy7, Ccdc121, Senp5, Tspan32, Parp2, Sdr9c7, Wdr86, Tmem207, Colec10, Bnc2,
Fbxw10, Ttk, Phox2b, Or51s1, Wdr59, Hccs, Surf2, Sftpc, Gata1, Fes, Stk24, Eif2a, Tbc1d2b, Gnat3, Fbxo40, Aktip, Rinl, Ube2d2a, Smad6, Ttr, Zp2, Card9, Sprr3, Glra4, Glud1,
Zcwpw2, Synrg, Cldn10, N4bp2, Ca7, Vsx1, Mrpl47, Atg2a, Acadsb, Osm, Trex2, S1pr2, P2ry2, Anxa9, Rad1, Cdc37, DAZ2, Plpp5, Nrm, Tek, Cep70, Apoa2, Slc6a4, Evi2a, Sgpp2,
Siglec1, Zdhhc3, Antxrl, Inhbb, Foxd3, Fstl1, Nudt7, C19ORF25, Scnn1b, Asb17, Clec4n, Ca1, Cyb5r2, Gpr84, Tlr7, Pcna, Best2, Fzd4, CST9L, Ncr1, Odf1, Steap1, TTC30A, Npb, Sec13,
Kcnj1, Mtap, Osbpl7, Mecom, Ccl1, Taf4b, Cabp2, Fbln7, C1ORF100, Scp2, P2rx6, Bpifc, Zfp654, Pemt, Shisal2b, Pomc, Krt18, Parva, Hnrnpa2b1, Tmem101, Slc2a9, Gen1, Eef1akmt2, Ube2f, Xkr8,
Carns1

Down-regulated or lower (300):
Aatf, Actr2, Adgrl3, Adh4, Agap2, Anapc16, Ap2a2, Ap3m2, Arhgef17, Arid1b, Arid3b, Arpc2, Astn1, Atg13, Atp6v0c, Atxn1, Atxn2l, Barhl2, Bex4, Bmf, C1ORF95, C4ORF29, C5ORF42, C6ORF62, C9ORF142,
Ca11, Cacna1e, Cacna2d1, Cacnb3, Camk2a, Camk2b, Casd1, Cbx7, Ccnd1, Cdh11, Cdk5r1, Celf2, Celf4, Celsr3, Chd3, Chd5, Clstn3, Cnot3, Cnpy4, Col18a1, Col25a1, Copz2, Cpne7, Cpsf7, Csmd1,
Ctns, Cxadr, Cyc1, Cyria, Dagla, Dbn1, Dbr1, Dcaf12l2, Dcaf7, Ddost, Ddx17, Dgcr8, Dgkg, Dicer1, Dlk2, Dnajb5, Dpy19l3, Eef1a2, Ehd2, Eif5a, Ereg, Erp29, Exoc3, Fam117b, Fam120c,
Fam50a, Fbxl3, Flna, Flrt3, Foxj2, Fxn, Fxr2, Fyn, Gabrb1, Ganab, Gap43, Garnl3, Gnai2, Gng2, Gpi1, Gpm6a, Gpr146, Gprin1, Gria1, Gria2, Grik1, Grik2, Grik3, Grik5, Grm7,
Hddc3, Hectd4, Herc1, Hnrnpc, Hnrnpu, Hpcal4, Hsd17b6, Hspa2, Htatip2, Ica1l, Igsf8, Il10rb, Il1rapl1, Ip6k2, Itm2c, Jph4, Kalrn, Kat8, Kcnn3, Kdm2a, Khsrp, Kif24, Krabd3, Kri1, Lca5,
Ldb1, Ldha, LOC728392, Lratd1, Lrfn5, Lrrc15, Lrrn2, Luc7l2, Ly6h, Madd, Maged1, Mansc1, Map2k1, Map6d1, Mapt, Marveld1, Matk, Mbd6, Mcfd2, Mdm4, METTL2A, Mmp16, Morf4l2, Mpzl1, Mta1,
Myt1l, Nbea, Ncald, Ncoa5, Nedd4l, Nedd8, Nell2, Nfrkb, Nherf1, Nlgn2, Nlgn3, Nos3, Npy, Ntrk2, Nxph3, Oaf, Osbpl3, Pabpn1, Pamr1, Parp8, Pcbp4, Pcdh17, Pcdh18, Pcdha11, Pcdhga12,
Pdxk, Pea15a, Phf13, Phyh, Pi4ka, Pim1, Pisd, Pja1, Pja2, Plcd3, Ppic, Ppp1r10, Ppp1r14c, Ppp1r16a, Ppp1r1a, Prkce, Prpf38b, Prr14, Prrc2b, Psme1, Ptpn5, Ptprn, Ptprs, Rab11fip3, Rab14,
Rab21, Ralgapb, Ralyl, Ramp2, Rapgefl1, Rasal1, Rbm5, Reep2, Rer1, Retreg2, Rflnb, Rgma, Rgs8, Rhbdl1, Ric8a, Rnf114, Rnpep, Rpl17, Rpl27a, Safb, Sar1a, Sbf2, Scn2a, Scn3b, Sdc3,
Sdccag8, Selenow, Senp7, Sergef, Serpinb11, Sestd1, Sez6l, Sfpq, Sfxn3, Sgcz, Sgsm2, Shc3, Shisa9, Sim2, Sirpa, Slc24a3, Gda, Slc2a13, Slc6a1, Slco2a1, Snca, Snx33, Sox12, Sp4, Sprn,
Srsf2, Srsf3, Ssbp4, St8sia3, Stom, Stra8, Stx1a, Sub1, Synpr, Syt1, Tcf20, Tef, Tet2, Tfap2d, Timp2, Tmem109, Tmem59, Tmod2, Tnfaip6, Tnrc6b, Tob1, Trmt1, Tsn, Tspyl1, Ttyh3,
Tub, Txn2, Uba2, Ube2k, Ube2z, Umps, Unk, Upf3a, Usp22, Vamp2, Vgf, Vps13b, Vps33a, Wasf1, Xrn2, Zcchc18, Zfp207, Zfp445, Zfp57, Zfr2, Zmym3, Zmym5, Zmynd8, ZNF3, Zscan22
